Organism: Homo sapiens
Source: miEAA, HMDD precursor

microRNAs (2):
- hsa-mir-183
- hsa-mir-96

microRNA set: Retinitis Pigmentosa
